# thyroid gland disease

Organism: Homo sapiens
Source: Harmonizome dataset DISEASES Curated Gene-Disease Association Evidence Scores
Set type: disease
Association: gene-disease associations by integrating evidence from manual literature curation
Measurement: association by literature curation

An endocrine system disease that is located_in the thyroid. (Human Disease Ontology, DOID_50)

Genes (20):
- CD40 (CD40 molecule)
- CTLA4 (cytotoxic T-lymphocyte associated protein 4)
- DUOX2 (dual oxidase 2)
- DUOXA2 (dual oxidase maturation factor 2)
- GLIS3 (GLIS family zinc finger 3)
- HLA-DRB1 (major histocompatibility complex, class II, DR beta 1)
- IGSF1 (immunoglobulin superfamily member 1)
- IL2RA (interleukin 2 receptor subunit alpha)
- IYD (iodotyrosine deiodinase)
- NKX2-1 (NK2 homeobox 1)
- NKX2-5 (NK2 homeobox 5)
- PAX8 (paired box 8)
- PTPN22 (protein tyrosine phosphatase non-receptor type 22)
- SCGB3A2 (secretoglobin family 3A member 2)
- SLC5A5 (solute carrier family 5 member 5)
- TG (thyroglobulin)
- THRA (thyroid hormone receptor alpha)
- TPO (thyroid peroxidase)
- TSHB (thyroid stimulating hormone subunit beta)
- TSHR (thyroid stimulating hormone receptor)
